# vitamin D-dependent rickets type 1A

Organism: Xenopus tropicalis
Source: Alliance of Genome Resources disease annotations
Evidence codes: IEA electronic annotation

A vitamin D-dependent rickets that is characterized by abnormally low levels of calcitriol and that has material basis in mutation in the gene encoding 25-hydroxyvitamin D3-1-alpha-hydroxylase (CYP27B1) on chromosome 12q13.

Associated genes (1):
- cyp27b1 (cytochrome P450 family 27 subfamily B member 1): implicated via orthology, IEA based on CYP27B1 (Hsa), Cyp27b1 (Rno)

Identifier: DOID:0080886
Synonyms: 1-alpha, 25-hydroxyvitamin D3 deficiency, selective; 1-alpha-hydroxylase deficiency; 25-Hydroxycholecalciferol-1-Hydroxylase Deficiency; CYP27B1-RELATED CONDITION; PDDR1A; PDDR IA
Parent terms: is a autosomal recessive disease; is a vitamin D-dependent rickets
